Mephentermine
Homo sapiens, Enrichr library MAGMA Drugs and Diseases

Set type: genes mapped to variants associated with a trait
Resource: https://github.com/nybell/drugsets/tree/main/DATA/GENESETS

Genes (10):
ADRB3, ADRA1B, ADRA1A, ADRB1, ADRB2, DRD2, ADRA1D, ADRA2C, ADRA2B, ADRA2A
